Organism: Homo sapiens
Source: miEAA, GO Annotations indirect mature

microRNAs (28):
- hsa-miR-1-5p
- hsa-miR-129-5p
- hsa-miR-1305
- hsa-miR-1306-5p
- hsa-miR-1915-3p
- hsa-miR-197-3p
- hsa-miR-1976
- hsa-miR-26b-5p
- hsa-miR-3157-5p
- hsa-miR-335-3p
- hsa-miR-346
- hsa-miR-370-3p
- hsa-miR-375-3p
- hsa-miR-3977
- hsa-miR-4279
- hsa-miR-4444
- hsa-miR-455-3p
- hsa-miR-4698
- hsa-miR-4726-3p
- hsa-miR-4803
- hsa-miR-498-5p
- hsa-miR-5003-3p
- hsa-miR-607
- hsa-miR-6764-5p
- hsa-miR-6840-3p
- hsa-miR-6893-3p
- hsa-miR-8055
- hsa-miR-8063

microRNA set: galactose catabolic process via UDP-galactose (GO:0033499)
